GO term: potassium:chloride symporter activity
Species: Mus musculus
Database: Gene Ontology annotations
Description: Enables the transfer of a solute or solutes from one side of a membrane to the other according to the reaction: K+(out) + Cl-(out) = K+(in) + Cl-(in).
Identifier: GO:0015379
Parent terms: is a potassium ion transmembrane transporter activity; is a chloride:monoatomic cation symporter activity
Child terms with annotated genes: sodium:potassium:chloride symporter activity (3)
Aspect: molecular function
Evidence codes: IBA biological aspect of ancestor; IDA direct assay; IEA electronic annotation; IMP mutant phenotype; ISO sequence orthology; ISS sequence or structural similarity

Genes annotated directly (6):
- Slc12a4 (solute carrier family 12, member 4): enables, IDA PMID:11551954; IEA; IBA; ISO
- Slc12a5 (solute carrier family 12, member 5): enables, IMP PMID:11395011; IEA; ISS; IBA; 1 more
- Slc12a6 (solute carrier family 12, member 6): enables, IDA PMID:10347194; IDA PMID:31649201; IEA; ISS; 2 more
- Slc12a7 (solute carrier family 12, member 7): enables, IDA PMID:11551954; IDA PMID:12106695; IDA (occurs in plasma membrane; has target start location external side of plasma membrane; has target end location cytoplasmic side of plasma membrane) PMID:12657561; IEA; 2 more
- Slc12a8 (solute carrier family 12 (potassium/chloride transporters), member 8): enables, IBA
- Slc12a9 (solute carrier family 12 (potassium/chloride transporters), member 9): enables, IBA

Further genes annotated to more specific terms (3):
- Slc12a1 (solute carrier family 12, member 1)
- Slc12a2 (solute carrier family 12, member 2)
- Slc12a3 (solute carrier family 12, member 3)
